Gene set: Decreased Interleukin-4 Secretion MP:0008700
Species: Mus musculus
Database: Enrichr library MGI Mammalian Phenotype Level 4 2024
Set type: genes associated with a phenotype
Resource: http://www.informatics.jax.org/

Genes (54):
- Tnfsf11 (tumor necrosis factor (ligand) superfamily, member 11)
- Sash3 (SAM and SH3 domain containing 3)
- Cxcl16 (C-X-C motif chemokine ligand 16)
- Vipr2 (vasoactive intestinal peptide receptor 2)
- Il20rb (interleukin 20 receptor beta)
- Gadd45b (growth arrest and DNA-damage-inducible 45 beta)
- Orai1 (ORAI calcium release-activated calcium modulator 1)
- Il4 (interleukin 4)
- Prkcq (protein kinase C, theta)
- Vtcn1 (V-set domain containing T cell activation inhibitor 1)
- Ccrl2 (C-C motif chemokine receptor-like 2)
- Ccr6 (C-C motif chemokine receptor 6)
- Mgat5 (mannoside acetylglucosaminyltransferase 5)
- Nfil3 (nuclear factor, interleukin 3, regulated)
- Il17b (interleukin 17B)
- Clec10a (C-type lectin domain family 10, member A)
- Rasal3 (RAS protein activator like 3)
- CCL13
- Batf (basic leucine zipper transcription factor, ATF-like)
- Tnfsf4 (tumor necrosis factor (ligand) superfamily, member 4)
- Map4k3 (mitogen-activated protein kinase kinase kinase kinase 3)
- Nfatc2 (nuclear factor of activated T cells, cytoplasmic, calcineurin dependent 2)
- Il1b (interleukin 1 beta)
- Nfkb1 (nuclear factor of kappa light polypeptide gene enhancer in B cells 1, p105)
- Il6st (interleukin 6 signal transducer)
- Ppp3ca (protein phosphatase 3, catalytic subunit, alpha isoform)
- Il21r (interleukin 21 receptor)
- Col10a1 (collagen, type X, alpha 1)
- Mir155 (microRNA 155)
- Il13ra2 (interleukin 13 receptor, alpha 2)
- Rad50 (RAD50 double strand break repair protein)
- Ebi3 (Epstein-Barr virus induced gene 3)
- Rnf128 (ring finger protein 128)
- Rftn1 (raftlin lipid raft linker 1)
- Nfatc2ip (nuclear factor of activated T cells, cytoplasmic, calcineurin dependent 2 interacting protein)
- Maf (MAF bZIP transcription factor)
- Icosl (icos ligand)
- Il1rl1 (interleukin 1 receptor-like 1)
- Il2rg (interleukin 2 receptor, gamma chain)
- Cadm1 (cell adhesion molecule 1)
- Rsad2 (radical S-adenosyl methionine domain containing 2)
- Tnfrsf9 (tumor necrosis factor receptor superfamily, member 9)
- C3ar1 (complement component 3a receptor 1)
- Sbsn (suprabasin)
- Rbpj (recombination signal binding protein for immunoglobulin kappa J region)
- Ccr4 (C-C motif chemokine receptor 4)
- Chi3l1 (chitinase 3 like 1)
- Vav1 (vav guanine nucleotide exchange factor 1)
- Il13 (interleukin 13)
- B2m (beta-2 microglobulin)
- Stat6 (signal transducer and activator of transcription 6)
- Il4ra (interleukin 4 receptor, alpha)
- Cd1d1 (CD1d1 antigen)
- Nfatc1 (nuclear factor of activated T cells, cytoplasmic, calcineurin dependent 1)
